HEC-1-B
Homo sapiens, Enrichr library DepMap WG CRISPR Screens Broad CellLines 2019

Set type: genes whose CRISPR knockout reduces the fitness of a cancer cell line
Resource: https://depmap.org/

Genes (336):
AAAS, ABCB10, ABCG1, ABHD17A, ABT1, ACSL3, ACTR3, ADAT3, ADSS2, AFF3, ANKS6, AP1G2, ARID1B, ARID2, ARID3A, ARMC5, ARMC6, ARPC2, ASF1B, ASNS, ASXL1, ATF7IP, ATG4D, ATIC, ATP5MG,
ATP5PB, ATP6V0D1, B3GNT3, BET1, BICDL2, BLOC1S3, BLTP2, BOLA2, BORCS8, BRD2, BTF3, C16orf86, C19orf38, C19orf44, C19orf67, C2orf69, C4A, CA5A, CAMLG, CAND1, CAPS, CARM1, CARS2, CBLN1, CCNT1,
CCP110, CDCA3, CDH2, CDK4, CDRT15P3, CEACAM6, CEBPE, CENPP, CENPU, CEP135, CEP97, CHCHD5, CILP2, CLPB, CLPS, COA5, COA6, COG5, COG6, COG7, COQ7, COX4I1, COX6B1, CPAMD8, CRACDL,
CS, CTAGE9, CTXN1, CUL7, CYP4F11, DARS2, DDA1, DDN, DDX39A, DDX39B, DIDO1, DLD, DLST, DMKN, DNAJA1, DNMT1, DPF2, DPPA2, DPPA5, DTD2, EAPP, EFNA2, EGLN2, EIF2AK4, ELMO2,
EP300, EPC2, ERBB2, FCGR1BP, FCHO1, FDX1, FDX2, FEM1A, FGG, FLOT1, GADD45GIP1, GATAD2A, GATB, GCSH, GDI2, GLUL, GNG3, GNPNAT1, GON4L, GPR137, GPR45, GSTM3, GTF2F1, GTF2I, GTF3C3,
H2AC14, H2AC18, H2BC10, H2BC15, H2BC18, H2BC21, H4C15, HAPLN4, HAX1, HNF1B, HOMER3, HS6ST1, HSP90AB1, HSPA13, HTRA2, ICAM4, IFT57, IHO1, INO80B, INPP4A, IPPK, ISYNA1, ITGA4, ITGAV, JAK3,
JTB, KCTD10, KEAP1, KHDC4, KIAA1143, KMT2D, KRAS, KXD1, LARP1, LCE1E, LCMT1, LIAS, LIMS1, LIN54, LIPT1, LLPH, LPAR2, LST1, LTB4R2, MAD2L1BP, MAEA, MAP3K11, MAST3, MBD3L2, MCRS1,
MED27, MICALL1, MICOS13, MIMS1, MPV17L2, MRPL22, MRPL30, MRPL37, MRPS28, MRPS30, MSRB1, MT2A, MZF1, NAA40, NARS2, NBPF15, NCAN, NDUFA13, NDUFAF7, NDUFB3, NDUFB7, NDUFS1, NDUFS3, NDUFS8, NEMF,
NFKBIB, NFYA, NIPBL, NPIPA5, OAT, OGDH, OR2A1, OR5AU1, OR7G2, OSBP, PAGR1, PAICS, PARD3, PARD6B, PAX8, PCNX3, PDCD6IP, PDE4C, PDSS2, PEX1, PGCKA1, PGLYRP1, PGM3, PI4KB, PIGH,
PIK3CA, PLAGL2, PMM2, POLQ, PRCC, PRODH2, PRPF39, PSAT1, PSD4, PTAR1, RAB11A, RAB18, RABL2A, RBM23, RBM33, RBM4, RFC1, RFK, RHOA, RHPN1, RIF1, RNASEH2A, RNF115, RPIA, RPUSD4,
RTN3, SAMD4B, SAP130, SDHAF1, SELENOW, SEMA6B, SEPHS1, SGCE, SGPP1, SH3GL1, SHFL, SLBP, SLC1A5, SLC25A22, SLC25A42, SLC31A1, SLC35B2, SNRPA, SPDYE1, SREK1, SSB, SSBP4, SUCO, TAF3, TAF4,
TAF6L, TAPT1, TBC1D22B, TBC1D29P, TBP, TGFBRAP1, TM6SF2, TM7SF2, TMEM177, TMEM38A, TOX4, TPM4, TRAPPC13, TRAPPC2L, TREML2, TRIM49C, TRIP12, TRIP13, TRIR, TRMT10C, TRUB2, TSC2, TSSK4, TSSK6, TUBA3D,
TUSC2, TWF1, UBE2S, UBIAD1, UBXN6, UMPS, UPF3A, UQCC1, UQCC2, USE1, USP17L5, UXS1, VDAC1, VPS26A, VPS37C, VPS52, VPS54, VPS72, WBP1L, WDR59, WDR83, WDR83OS, WDR88, WDTC1, XRCC1,
YIPF2, YJEFN3, YME1L1, YPEL3, ZC3H3, ZFR, ZNF100, ZNF335, ZNF506, ZNF511, ZNHIT1
